proline:sodium symporter activity
Pseudomonas aeruginosa PAO1, Gene Ontology annotations

Enables the transfer of a solute or solutes from one side of a membrane to the other according to the reaction: proline(out) + Na+(out) = proline(in) + Na+(in).

Identifier: GO:0005298
Synonyms: sodium/proline symporter activity
Parent terms: is a amino acid:sodium symporter activity; is a organic acid:sodium symporter activity; is a carboxylic acid transmembrane transporter activity
Aspect: molecular function
Evidence codes: IBA biological aspect of ancestor; IEA electronic annotation

Genes annotated directly (1):
- putP (sodium/proline symporter PutP): enables, IEA; IBA
